Organism: Homo sapiens
Source: Harmonizome dataset Pathway Commons Protein-Protein Interactions
Set type: interacting protein
Association: protein-protein associations from low-throughput or high-throughput protein-protein interaction data
Measurement: association by data aggregation

Genes (703):
ABCF1, ABCF3, ACIN1, ACTB, ACTL6A, ACTR1A, ACTR2, ADNP, AFG2A, AFG2B, AHNAK, AKAP8, ANAPC1, ANAPC2, ANAPC7, ANLN, ANXA11, ANXA7, AP1B1, AP3B1, APBB1IP, API5, APP, AQR, ARAP1,
ARCN1, ARF4, ARF5, ARFGEF2, ARFIP1, ARGLU1, ARHGEF1, ARHGEF2, ARID1A, ATM, ATR, ATRX, AURKA, AURKB, BABAM1, BAZ1A, BCAS2, BCL7C, BCLAF1, BID, BLM, BRD2, BRD4, BRD7, BRD8,
BRIX1, BTAF1, BUB1, BUB1B, BUB3, BZW1, BZW2, CAND1, CAPG, CAPZA1, CARD10, CCNB1, CCNT1, CCT2, CCT3, CCT4, CCT5, CCT6A, CCT7, CCT8, CDC16, CDC20, CDC23, CDC27, CDC5L,
CDC73, CDK1, CDK12, CDK3, CDK9, CDKN2AIP, CHD1L, CHD3, CHD4, CHD7, CHD8, CHEK1, CHERP, CKAP5, CLASP1, CLINT1, CLP1, CNOT1, CNOT10, CNOT12, CNOT3, COPA, COPB1, COPB2, COPG1,
COPG2, COPS3, COPS5, COPS6, CPNE3, CPSF1, CPSF2, CPSF3, CPSF4, CPSF7, CSE1L, CSK, CSTF3, CTNNA1, CTNND1, CTTN, CUL1, CWC15, DCTN1, DCTN2, DDB1, DDX1, DDX17, DDX19A, DDX19B,
DDX21, DDX23, DDX39A, DDX39B, DDX3X, DDX41, DDX42, DDX46, DDX47, DDX5, DDX6, DEPDC7, DHX15, DHX8, DHX9, DIAPH1, DIAPH3, DIDO1, DMAP1, DNAJA1, DNAJC13, DNM1L, DNM2, DOCK1, DOCK2,
DOCK5, DOCK8, DPF2, DRG1, DSP, DTYMK, DYNC1H1, DYNC1LI1, DYNC1LI2, EBNA1BP2, ECT2, EDC4, EEF1A1, EEFSEC, EFTUD2, EHD1, EHD4, EHMT1, EIF2B4, EIF2D, EIF2S1, EIF2S2, EIF2S3, EIF3B, EIF3E,
EIF3G, EIF3H, EIF3I, EIF3L, EIF4A1, EIF4A2, EIF4A3, EIF4G2, EIF5B, ELAVL1, ELF2, ELP1, ENAH, EPB41L3, EPPK1, EPS8L2, ERAL1, ERCC1, ERCC6L, ETF1, ETV6, EWSR1, EXOC1, EXOC2, EXOC3,
EXOC4, EXOC5, EXOC7, EXOSC10, EXOSC6, FAF1, FANCD2, FANCI, FASN, FBXO25, FEN1, FERMT1, FHOD1, FIP1L1, FUBP1, FUS, FYTTD1, G3BP2, GAPDH, GATAD2A, GATAD2B, GCN1, GEMIN4, GEMIN6, GMPS,
GNA14, GNAS, GNB3, GOLGB1, GPS2, GSDME, GSPT1, GTF2I, GTF3C1, GTF3C2, GTF3C3, GTF3C4, GTF3C5, GTPBP1, GTPBP4, GULP1, HAUS7, HBS1L, HDAC1, HDAC2, HDLBP, HELLS, HIC2, HIP1R, HIRA,
HLTF, HNRNPA0, HNRNPA1, HNRNPA2B1, HNRNPA3, HNRNPAB, HNRNPC, HNRNPD, HNRNPF, HNRNPH1, HNRNPK, HNRNPM, HNRNPR, HNRNPU, HSP90AA1, HSP90AB1, HSP90B1, HSPA12A, HSPA5, HSPA6, HSPA8, HSPB1, HSPD1, HTATSF1, HUWE1,
IK, ILF2, ILF3, ILK, INTS1, INTS12, INTS13, INTS3, INTS6, INTS8, IPO5, IPO7, IPO9, IQGAP1, ITPK1, KANSL1, KDM1A, KHDRBS1, KIF11, KIF21A, KIF27, KIF2C, KIF4A, KIFBP, KMT2D,
KNL1, KPNA1, KPNA2, KPNB1, KTI12, LAS1L, LDLRAP1, LENG9, LIMS1, LMNA, LMO7, LRRC1, LRRC40, LRRC47, LRWD1, LUC7L2, MACF1, MAD1L1, MAGED2, MAGEE2, MAP2K2, MAP2K3, MAP2K4, MAP2K7, MAP7,
MARK2, MATR3, MBD3, MDN1, MED12, MED12L, MED16, MED4, MELK, METTL13, MLH1, MLKL, MORF4L1, MORF4L2, MPP2, MRE11, MSH2, MSH6, MTA2, MTA3, MTREX, MVP, MYBBP1A, MYH9, MYO15B,
NACC1, NAT10, NBN, NCAPD2, NCAPG, NCAPH, NCOR1, NCOR2, NDC80, NELFB, NELFCD, NF1, NFIC, NFKB2, NIBAN2, NIPBL, NOLC1, NONO, NPM1, NR2C2, NR2F2, NR2F6, NRF1, NRG1, NSF,
NSUN5, NUCLEOLIN, NUDC, NUDT21, NUF2, NUP107, NUP153, NUP155, NUP37, NUP93, OLA1, ORC2, ORC3, OXSR1, PABPC1, PABPN1, PAK1, PAK4, PARP1, PARP4, PARVA, PARVB, PAXIP1, PBRM1, PCBP1,
PCBP2, PCF11, PCNT, PDCD6IP, PDLIM7, PELO, PELP1, PFKM, PFKP, PHGDH, PICALM, PIK3R4, PKN2, PKP3, PLEC, PLK1, PLRG1, PNN, POGZ, POLD1, POLE, POLR1C, POLR2A, POLR2E, POLR3D,
POLR3E, PPFIA1, PPM1D, PPP1CA, PPP2R1A, PPP2R1B, PRCC, PRKAG1, PRKDC, PRP4K, PRPF19, PRPF3, PRPF40A, PRPF6, PRPF8, PSMC1, PSMC2, PSMC3, PSMC4, PSMC5, PSMC6, PSMD1, PSMD11, PSMD12, PSMD13,
PSMD2, PSMD3, PSTPIP2, PTBP1, PTBP2, PTBP3, PUF60, PUM1, PUM2, PURA, PWP1, RACGAP1, RAD18, RAD21, RAD50, RAE1, RALY, RANBP2, RANGAP1, RAVER1, RBBP4, RBBP5, RBBP7, RBM10, RBM14,
RBM15, RBM17, RBM39, RBM4, RBM45, RBM7, RBMX, RCOR1, RFC2, RFC3, RFC4, RFC5, RFX1, RFX5, RIF1, RING1, RIOK1, RNF130, RNF17, RNF2, RNF32-DT, ROCK2, RPL12, RPL13, RPL19,
RPL22, RPL23A, RPL24, RPL3, RPL31, RPL36, RPL4, RPL7A, RPL8, RPLP0, RPS13, RPS14, RPS18, RPS19, RPS25, RPS3, RPS6KA4, RPS6KB2, RTCB, RUVBL1, RUVBL2, RXRB, SART1, SCAF8, SCRIB,
SCYL2, SEC23A, SEC23B, SEC24C, SEC31B, SEH1L, SENP3, SEPTIN7, SEPTIN9, SETX, SF3A1, SF3A2, SF3A3, SF3B1, SF3B2, SF3B3, SF3B4, SFI1, SFPQ, SHC1, SHOC2, SHROOM3, SIN3A, SMARCA2, SMARCA5,
SMARCAD1, SMARCB1, SMARCC1, SMARCC2, SMARCD1, SMARCE1, SMC1A, SMC2, SMC3, SMC4, SMCHD1, SMN2, SNAPC4, SND1, SNRNP200, SNRNP40, SNRNP70, SNRPA, SNRPA1, SNRPB2, SNRPD1, SNRPD3, SNRPE, SNUPN, SNW1,
SNX12, SNX2, SPEN, SPTAN1, SPTBN1, SQSTM1, SREK1, SRP19, SRP54, SRP68, SRP72, SRPK2, SRRM1, SRRM2, SRSF1, SRSF11, SRSF2, SRSF3, SRSF4, SRSF5, SRSF6, SRSF7, SSUH2, STAB1, STAG1,
STAG2, STAT3, STK24, SUGT1, SUMO1, SUMO2, SUPT16H, SUPV3L1, SYMPK, SYNCRIP, TAF12, TAF15, TAF5L, TAF9, TANC2, TAOK1, TARDBP, TBL1XR1, TCP1, THAP1, THOC1, THOC2, THRAP3, TIAL1, TLN1,
TLN2, TMOD3, TMPO, TNFAIP2, TNPO1, TOX4, TPR, TPX2, TRAP1, TRIM21, TRIM28, TRIP12, TRIP13, TRMT1L, TRRAP, TSG101, TTK, TUBA1C, TUBA3E, TUBA4A, TUBB, TUBB1, TUBB3, TUBB4B, TUBG1,
TUBGCP2, TUBGCP3, TUBGCP4, TUFM, TWF1, U2AF1, U2AF2, U2SURP, UBA5, UBC, UBE2M, UBE2N, UBE2Q1, UBE2S, UBL4A, UBN1, UCHL5, UMPS, UNC45A, UPF1, UPF2, USO1, USP10, USP24, USP39,
USP48, VASP, VIM, VPS33A, VPS33B, VPS36, VPS51, VRK1, WAPL, WDR18, WDR33, WDR5, WIZ, WRNIP1, XPO5, XPO6, XRCC6, XRN2, YBX3, YEATS4, YLPM1, YTHDC2, YWHAE, YY1, ZBTB7C,
ZC3HC1, ZNF326, ZNF638

Gene set: TRUB1
TruB pseudouridine (psi) synthase family member 1. Pseudouridine is an abundant component of rRNAs and tRNAs and is enzymatically generated by isomerization of uridine by pseudouridine synthase (Zucchini et al., 2003 [PubMed 12736709]).[supplied by OMIM, Mar 2008] (NCBI Entrez Gene Database, 142940)
Link: http://www.ncbi.nlm.nih.gov/gene/142940
